nasopharyngeal carcinoma cell line
Homo sapiens, Harmonizome dataset TISSUES Text-mining Tissue Protein Expression Evidence Scores

Set type: tissue
Association: protein-tissue associations from automated text-mining of biomedical literature
Measurement: association by text-mining

Genes (162):
TMED7, HNRNPH3, ASB1, NGRN, ZFAND5, GPR160, RALY, RPS27L, SKIL, TP53, CMC2, SRSF1, RPL21, BAX, RPL27, RPS27, CDK10, OSCP1, CRIP2, CASP3, MAN2C1, SEC62, LATS2, INCA1, TEX101,
BRD7, PDLIM7, EGFR, ELANE, TEP1, CDK4, CCND1, BIRC5, SESN2, CEP104, SFN, CDKN2A, CRIP1, UBE2A, ZBTB7A, TERT, MMP9, ERP29, KRT6A, STAT3, ULBP3, PIGF, ADAMTS9, PHB1, BMI1,
CASP9, UPRT, LRIG1, PIM3, MMP2, ANXA5, MIF, KLRK1, CDH1, CCNB1, SOX2, CCNG1, SUCLG2, MT1A, FLOT2, ULBP2, CDC25C, EIF4B, CDKN2D, SOX11, MMP19, ULBP1, AKT1, NANOG, ATM,
NME1, KHDRBS1, ABCC2, KIR3DL1, DICER1, SATB1, ME1, TXNDC9, JUN, COPS5, KIR2DL3, BCL2, CCNA1, EMP1, CASP8, BCL2L1, MAPK11, MICB, KIR2DL1, HRAS, HNRNPK, HSPB1, DAP, DAND5, DNTT,
RAD50, SARS1, KIR3DL2, FBXO17, ASNS, TNFSF10, CTNNB1, PTEN, CASP2, RAB8A, IGHV3-9, MRE11, MARK3, EIF4G1, RHAG, HDAC6, NFE2, UBC, KRT1, RPS27A, NFKBIB, MIR146A, EIF5A2, TFAP2A, STAT2,
ZEB2, UBB, CTCF, VEGFA, MDM2, ABCC1, CETN1, TWIST1, TSPO, ANXA1, PLIN2, PRKDC, ZHX2, SKP2, AIFM1, CSH1, CSH2, CXCR2, MAPK8, CDC42, PCSK9, HSP90AA1, F10, FLNA, MIR21,
AFP, HPD, HPSE, ANGPT2, MYB, AGTR1, CD79A, COL18A1, VEGFC, GSTP1, MMP14, CCL5
